# VIP+ COL4A3+ Layer 5-6 GABAergic Neuron CL0000617

Organism: Homo sapiens
Source: Enrichr library Azimuth Cell Types 2021
Set type: marker genes of a cell type
Resource: https://azimuth.hubmapconsortium.org/

Genes (10):
ABI3BP CBLN4 CFAP68 COL4A3 GRM8 NPR3 SLC22A3 UNC13C VCAN VIP
